Organism: Gallus gallus
Source: Gene Ontology annotations
Aspect: molecular function
Evidence codes: IBA biological aspect of ancestor; IEA electronic annotation; ISS sequence or structural similarity

Genes annotated directly (1):
- JMJD6: enables, IEA; ISS

Genes annotated directly: enables, IEA (5):
- KDM4A
- KDM1A
- KDM6A
- KDM4C
- KDM4B

Shown not to apply (1):
- JARID2 (jumonji and AT-rich interaction domain containing 2): enables, IBA; ISS

Further genes annotated to more specific terms (16):
- RAD23A (RAD23 homolog A, nucleotide excision repair protein)
- JMJD1C (jumonji domain containing 1C)
- KDM5B
- RIOX1 (ribosomal oxygenase 1)
- KDM2B
- RAD23B (RAD23 homolog B, nucleotide excision repair protein)
- KDM2A
- RSBN1 (round spermatid basic protein 1 like)
- KDM3B
- KDM3A
- KDM8
- PHF2 (PHD finger protein 2)
- MINA (MYC induced nuclear antigen)
- KDM7A
- KDM1B
- KDM5A

GO term: histone demethylase activity
Catalysis of the removal of a methyl group from a histone.
Identifier: GO:0032452
Parent terms: is a protein demethylase activity; is a histone modifying activity
Child terms with annotated genes: histone H3 demethylase activity (19); histone H4 demethylase activity (6)
